PFOCR Pathway Figure Associations 2023
Organism: Homo sapiens
Source: Harmonizome

PMC2879143__F3: ACIN1, APC, FNTA, MAPT, ROCK1, XIAP
  Activation of apoptotic signaling via caspase 3 and gelsolin (Pathway Figure Optical Character Recognition, )
PMC1160519__F6: FADD, TNF, TRADD, TRAF2
  Cardiac glycosides inhibit TNFA/NFKB signaling by blocking recruitment of TRADD to the TNFR (Pathway Figure Optical Character Recognition, )
PMC2268661__F2: GCLC, GCLM, GPX4, GSS, IDH2
  The diagram of GSH redox cycle (Pathway Figure Optical Character Recognition, )
PMC3170700__F1: ATF4, ATF6, SELL
  Activation of cellular responses during ER stress (Pathway Figure Optical Character Recognition, )
PMC2920679__F1: FBXW7, MTOR, RHEB, TSC1, TSC2
  Regulation of mammalian target of rapamycin (mTOR) signaling functions (Pathway Figure Optical Character Recognition, )
PMC2491602__F6: FADD, TRADD, TRAF2
  TNFA signaling pathway (Pathway Figure Optical Character Recognition, )
PMC2634968__F5: RAC1, TLR2, TLR3, VAV1
  Identification of Potential Pathway Mediation Targets in Toll-like Receptor Signaling (Pathway Figure Optical Character Recognition, )
PMC3130501__F1: BAD, BAX, BID, FADD, XIAP
  Intrinsic and extrinsic apoptotic pathways (Pathway Figure Optical Character Recognition, )
PMC1876696__F1: KLHL27, PC, PEMT, PSD, TG
  Pathways for the synthesis of the major phospholipids in S (Pathway Figure Optical Character Recognition, )
PMC3151103__F9: NAMPT, SIRT1, SOX9
  Schematic summary of a signaling pathway underlying IL-1Beta-induced dedifferentiation of primary cultured articular chondrocytes (Pathway Figure Optical Character Recognition, )
PMC2772998__F3: AHR, APOA1, IRS2
  Gemfibrozil, stretching arms beyond lipid lowering (Pathway Figure Optical Character Recognition, )
PMC2826040__F4: IFNAR1, IFNAR2, STAT2, STAT4
  miR-200a is implicated in the type I interferon signaling pathway (Pathway Figure Optical Character Recognition, )
PMC2432084__F9: CDK2, GSK3B, SKP2
  p27Kip1 nuclear localization and cyclin-dependent kinase inhibitory activity are regulated by glycogen synthase kinase-3 in human colon cancer cells (Pathway Figure Optical Character Recognition, )
PMC2965188__F2: KEAP1, MAF, RBX1
  Nrf2 cytoprotective signaling pathway (Pathway Figure Optical Character Recognition, )
PMC2821718__F3: GSK3B, IL17RC, IRF3, MYD88, TRAF3, TRAF6
  Structure and signalling in the IL-17 receptor superfamily (Pathway Figure Optical Character Recognition, )
PMC3199248__F1: IRF3, IRF7, MYD88
  TLR induction of inflammation by parasitic infection (Pathway Figure Optical Character Recognition, )
PMC2711321__F2: BAX, BCL2, C9, XIAP
  Wiring diagrams for a three-module decomposition of the intrinsic apoptotic pathway (Pathway Figure Optical Character Recognition, )
PMC1797301__F1: CIT, MAL, TYR
  Flux distribution in D (Pathway Figure Optical Character Recognition, )
PMC1550314__S1: EGFR, GRB2, HBEGF
  Ras activation in response to phorbol ester proceeds independently of the EGFR via an unconventional nucleotide-exchange factor system in COS-7 cells (Pathway Figure Optical Character Recognition, )
PMC3023586__F1: FYN, RAC1, TEC
  Host-cell signalling induced by EPEC Tir (Pathway Figure Optical Character Recognition, )
PMC2777959__F1: GALP, HADH, HPR, PTER
  Comparison of mixed acid pathway for glucose fermentation in native E (Pathway Figure Optical Character Recognition, )
PMC2690586__F1: ATM, ATR, CDK1, CDK2, CDK4, CDK6
  Maintenance of the G1/S DNA damage checkpoint in the presence and absence of Cdk2 (Pathway Figure Optical Character Recognition, )
PMC2847023__F3: CD14, EBP, VDR
  Vitamin D3-driven signals for myeloid cell differentiation - Implications for differentiation therapy (Pathway Figure Optical Character Recognition, )
PMC3148231__F12: CBL, IRS1, PTEN
  MicroRNA 144 Impairs Insulin Signaling by Inhibiting the Expression of Insulin Receptor Substrate 1 in Type 2 Diabetes Mellitus (Pathway Figure Optical Character Recognition, )
PMC155330__F7: ATF2, CDC42, GCK, MSN
  slpr, encoding Drosophila MLK, is the MKKK for the Jun kinase pathway during dorsal closure in the fly (Pathway Figure Optical Character Recognition, )
PMC3003706__F7: CD47, RAC1, SRC, TRIO
  Distinct B1 and B3 integrin pathways converge to regulate cross-linked actin network (CLAN) formation in human trabecular meshwork (HTM) cells (Pathway Figure Optical Character Recognition, )
PMC3080979__F2: FAAH, FOXM1, PDK1, PTEN
  Partial hepatectomy stimulates anandamide production through a pathway involving conjugation of arachidonic acid and ethanolamine by FAAH (Pathway Figure Optical Character Recognition, )
PMC3230512__F1: CAV1, ORAI1, STIM1, TRPC1
  Model showing the various molecular components associated with the store-operated calcium entry pathway (Pathway Figure Optical Character Recognition, )
PMC2978223__F1: PTEN, TSC1, TSC2
  Daphnia pulex insulin and TOR signalling pathways, adapted from Drosophila melanogaster [] (Pathway Figure Optical Character Recognition, )
PMC2921256__F1: BNIP3, EGFR, EPO, MTOR, TGFA, VHL
  Biology of the von Hippel-Lindau/hypoxia-inducible factor (VHL-HIF) axis in the setting of hypoxia or a mutation or aberration of the VHL gene product (Pathway Figure Optical Character Recognition, )
